Trittame loki: curated Gene Ontology annotations
Source: UniProt-GOA
Evidence codes: EXP inferred from experiment

extracellular region (cellular component, GO:0005576)
- W4VS53 (CRISP/Allergen/PR-1): located in, EXP PMID:24351713
